increased intracranial pressure
Homo sapiens, Harmonizome dataset HPO Gene-Disease Associations

Link: http://compbio.charite.de/hpoweb/showterm?id=HP:0002516
Set type: phenotype
Association: gene-phenotype associations by mapping disease genes to disease phenotypes
Measurement: association by data aggregation

Genes (38):
ERF TLR4 TCF12 MLH1 PIK3CA LRP5 MSH6 C4A PTEN KLLN GNA11 STAT4 PRF1 MSH2 VHL TWIST1 AKT1 L1CAM NF2 IL12RB2 NOD2 FGFR2 TSC2 HLA-B ANTXR1
SDHB TSC1 SDHC FGFR3 ALX4 GALK1 IL23R MEFV IL10 PMS2 SDHD CASR SOST
